Organism: Homo sapiens
Source: Harmonizome dataset HMDB Metabolites of Enzymes
Set type: metabolite
Association: protein-metabolite associations by manual literature curation
Measurement: association by literature curation

Genes (120):
PRKCH, PRKCB, VAV3, PLCB2, PRKD1, PRKCZ, CDC42BPG, DAGLA, PLPP3, PLEKHM1P1, DGKD, PGS1, PLCB3, BRAF, RASGRP4, PITPNM1, PLCB4, PNLIP, AWAT1, AGK, RAPGEF2, PLCG1, DGKE, LIPE, PNPLA4,
PLPP2, PRKCA, RAF1, KSR1, PRKCG, CDC42BPA, PLEKHM1, STAC, KSR2, SGMS1, CEL, RASGRP1, ARHGEF2, DGAT1, STAC2, CHN2, AWAT2, PLCH1, PLPP1, PNPLA2, MOGAT1, PLCB1, LPL, DGKB, STAC3,
ROCK2, CHN1, CDS2, PNLIPRP3, ARHGAP29, TNS2, ARAF, UNC13C, RACGAP1, ARHGAP45, VAV1, RASSF1, PCYT1A, PLCZ1, LIPC, PLCD4, PRKD3, ARHGEF28, CDIPT, VAV2, PRKCD, GAL3ST1, PDZD8, DGAT2, PNPLA3,
PLCD3, LIPF, DGKZ, DGKQ, PLCH2, PNLIPRP1, PRKCI, PLCG2, DGKI, UNC13B, TRPC7, CHPT1, ROCK1, CDC42BPB, DGKG, PRKCQ, TRPC3, CDS1, DEF8, AKAP13, PRKD2, CIT, PLCE1, DAGLB, DGKH,
SGMS2, PLCD1, MOGAT2, DGKK, MYO9B, DGKA, RASSF5, RASGRP2, GMIP, PLEKHM3, UNC13A, PNLIPRP2, RASGRP3, SNTG1, TRPC6, MOGAT3, MYO9A, DGAT2L6, LIPG, PRKCE

Gene list: DG(24:1(15Z)/22:5(7Z,10Z,13Z,16Z,19Z)/0:0)
Link: http://www.hmdb.ca/metabolites/HMDB07845
